Replication inhibiting complex
Homo sapiens, Enrichr library Jensen COMPARTMENTS

Set type: proteins located in a subcellular compartment
Resource: http://compartments.jensenlab.org/

Genes (12):
ACBD3 BRD3 F2 GOLPH3 KRAS PLA2G1B RAD51 RGMA RNASEH2A RNASEH2B WEE1 WIZ
